Organism: Homo sapiens
Source: Alliance of Genome Resources disease annotations
Evidence codes: IAGP association of genotype and phenotype

Associated genes (1):
- TRAPPC9 (trafficking protein particle complex subunit 9): implicated, IAGP

Disease: autosomal recessive intellectual developmental disorder 13
An autosomal recessive intellectual developmental disorder that has material basis in homozygous mutation in the TRAPPC9 gene on chromosome 8q24.
Identifier: DOID:0081098
Synonyms: intellectual disability, autosomal recessive 13; INTELLECTUAL DISABILITY-OBESITY-BRAIN MALFORMATIONS-FACIAL DYSMORPHISM SYNDROME; mental retardation, autosomal recessive 13; MRT13; TRAPPC9-RELATED CONDITION; TRAPPC9-RELATED DISORDERS
Parent terms: is a autosomal recessive intellectual developmental disorder
